Organism: Homo sapiens
Source: Gene Ontology annotations
Aspect: biological process
Evidence codes: IDA direct assay; NAS non-traceable author statement

Genes annotated directly (3):
- HLA-DRB1 (major histocompatibility complex, class II, DR beta 1): involved in, IDA PMID:15322540
- HLA-DRA (major histocompatibility complex, class II, DR alpha): involved in, IDA PMID:15322540
- IRF4 (interferon regulatory factor 4): involved in, NAS PMID:12374808

Further genes annotated to more specific terms (40):
- IL23R (interleukin 23 receptor)
- FOXP3 (forkhead box P3)
- MALT1 (MALT1 paracaspase)
- CD86 (CD86 molecule)
- IL18 (interleukin 18)
- TNFSF4 (TNF superfamily member 4)
- LOXL3 (lysyl oxidase like 3)
- RC3H2 (ring finger and CCCH-type domains 2)
- NFKBID (NFKB inhibitor delta)
- MIR21 (microRNA 21)
- NLRP3 (NLR family pyrin domain containing 3)
- LGALS1 (galectin 1)
- CD80 (CD80 molecule)
- ANXA1 (annexin A1)
- BRD4 (bromodomain containing 4)
- SMAD7 (SMAD family member 7)
- TBX21 (T-box transcription factor 21)
- IL12RB1 (interleukin 12 receptor subunit beta 1)
- STAT5A (signal transducer and activator of transcription 5A)
- BATF (basic leucine zipper ATF-like transcription factor)
- PRKCZ (protein kinase C zeta)
- BRD2 (bromodomain containing 2)
- RC3H1 (ring finger and CCCH-type domains 1)
- CD69 (CD69 molecule)
- ASCL2 (achaete-scute family bHLH transcription factor 2)
- NFKBIZ (NFKB inhibitor zeta)
- GPR65 (G protein-coupled receptor 65)
- IL27 (interleukin 27)
- CCL19 (C-C motif chemokine ligand 19)
- EP300 (EP300 lysine acetyltransferase)
- IL23A (interleukin 23 subunit alpha)
- JAK3 (Janus kinase 3)
- JUNB (JunB proto-oncogene, AP-1 transcription factor subunit)
- ZC3H12A (zinc finger CCCH-type containing 12A)
- OPA1 (OPA1 mitochondrial dynamin like GTPase)
- SOCS5 (suppressor of cytokine signaling 5)
- RARA (retinoic acid receptor alpha)
- TNFSF18 (TNF superfamily member 18)
- IL2 (interleukin 2)
- IL12B (interleukin 12B)

GO term: regulation of T-helper cell differentiation
Any process that modulates the frequency, rate or extent of T-helper cell differentiation.
Identifier: GO:0045622
Parent terms: is a regulation of CD4-positive, alpha-beta T cell differentiation; is a regulation of immune response
Regulates: regulates T-helper cell differentiation
Child terms with annotated genes: negative regulation of T-helper cell differentiation (17); positive regulation of T-helper cell differentiation (23); regulation of T-helper 1 cell differentiation (8); regulation of T-helper 2 cell differentiation (9); regulation of T-helper 17 cell differentiation (28)
